Organism: Xenopus tropicalis
Source: Gene Ontology annotations
Aspect: biological process
Evidence codes: IEA electronic annotation; ISS sequence or structural similarity

Genes annotated directly (2):
- ago2 (argonaute 2, RISC catalytic component): acts upstream of or within, ISS; IEA
- cnot7 (CCR4-NOT transcription complex subunit 7): acts upstream of or within, ISS

GO term: miRNA-mediated gene silencing by mRNA destabilization
An RNA interference pathway in which microRNAs (miRNAs) direct the cleavage of target mRNAs. Once incorporated into a RNA-induced silencing complex (RISC), a miRNA base pairing with near-perfect complementarity to the target mRNA will typically direct targeted endonucleolytic cleavage of the mRNA. Many plant miRNAs downregulate gene expression through this mechanism.
Identifier: GO:0035279
Synonyms: gene silencing by miRNA, mRNA cleavage; miRNA-mediated gene silencing, mRNA cleavage; mRNA cleavage involved in gene silencing by microRNA; mRNA cleavage involved in gene silencing by miRNA; mRNA destabilization-mediated gene silencing by miRNA
Parent terms: is a miRNA-mediated post-transcriptional gene silencing; is a mRNA destabilization
